Disease: cerebellar ataxia type 48
Species: Caenorhabditis elegans
Database: Alliance of Genome Resources disease annotations
Description: An autosomal dominant cerebellar ataxia characterized by mid-adult onset of gait ataxia and/or cognitive-affective symptoms that has material basis in heterozygous mutation in the STUB1 gene on chromosome 16p13.3.
Identifier: DOID:0111746
Synonyms: SCA48; spinocerebellar ataxia 48
Parent terms: is a autosomal dominant cerebellar ataxia
Evidence codes: IEA electronic annotation

Associated genes (1):
- chn-1 (E3 ubiquitin-protein ligase CHIP): implicated via orthology, IEA based on STUB1 (Hsa)
